Relations of Homo sapiens TTC19 in MSigDB transcription factor motif sets, through Pathway Commons

TTC19 has its expression controlled by ESRRA; HNF4A.